Disease: colon cancer
Species: Mus musculus
Database: Rat Genome Database disease ontology annotations
Description: A colorectal cancer that is located in the colon.
Identifier: DOID:219
Synonyms: cancer of colon; cancer of the colon; Colon Cancers; colonic cancer; colonic cancers; malignant tumor of colon
Parent terms: is a Colonic Neoplasms; is a colorectal cancer
Child terms with annotated genes: descending colon cancer (1); sigmoid colon cancer (1); colon carcinoma (3137); ascending colon cancer (3)
Further genes annotated only to more specific terms: 3068
Evidence codes: IEP expression pattern; IGI genetic interaction; IMP mutant phenotype; ISO sequence orthology

Genes annotated directly (172):
- Cyp24a1: ISO PMID:16180015 | susceptibility, ISO PMID:19706847; ISO PMID:28811712; ISO PMID:31740231
- Tnxb: ISO from ClinVar
- Ikbkb (inhibitor of kappaB kinase beta): ISO PMID:20143392
- Gpx2: treatment, IEP PMID:28045589
- Tgfbr2: ISO PMID:14988818
- Hsp90aa1: ISO PMID:16774932
- Myd88: ameliorates, IMP PMID:23184679
- Prkaa1 (protein kinase, AMP-activated, alpha 1 catalytic subunit): ISO PMID:20622004
- Mir22: disease progression, ISO PMID:28211508
- Lama4: ISO from ClinVar PMID:17576681
- Ada: ISO PMID:15820509 | susceptibility, ISO PMID:20590444
- Dync1h1: ISO from ClinVar PMID:28492532
- mt-Nd1: ISO from ClinVar PMID:25741868
- Bik: treatment, ISO PMID:17636408
- Mapk14: susceptibility, ISO PMID:23027623; ISO PMID:23859041
- Msh6: ISO from ClinVar PMID:10537275
- Mir151: disease progression, ISO PMID:28211508
- Mir143: disease progression, ISO PMID:32104069
- Mir196a-1: disease progression, ISO PMID:28211508
- Pole: ISO from ClinVar PMID:25741868
- Map2k7: ISO PMID:32601196
- Tbk1: ISO from ClinVar PMID:25700176
- Stk11: ISO from ClinVar PMID:25741868
- Mapk1: treatment, ISO PMID:19876598
- Mir196b: disease progression, ISO PMID:28211508
- Bad: treatment, ISO PMID:21214291
- Mir155: ISO PMID:26744471; ISO PMID:29552117 | treatment, IMP PMID:29552117
- Ncoa6: ISO PMID:10567404
- Ptprt: IMP PMID:20133777 | exacerbates, IGI PMID:27447856
- Capn3: ISO from ClinVar PMID:15221789
- Ryr1: ISO from ClinVar PMID:25741868
- Mc4r: ISO from ClinVar PMID:18559663
- Mir193a: ameliorates, ISO PMID:28211508 | exacerbates, ISO PMID:30575330
- Pik3r2: ISO PMID:18663744
- Rictor: ISO PMID:20226010; ISO PMID:24244675 | severity, ISO PMID:31932471
- Ccng2 (cyclin G2): ISO PMID:27982046
- Trp53: ISO from ClinVar PMID:10629033
- Lcn2: treatment, ISO PMID:20043115
- Il33: treatment, ISO PMID:31407335
- Src: ISO from ClinVar | disease progression, ISO PMID:7678609; ISO PMID:9988270
- Smad4: ISO from ClinVar PMID:26845104 | severity, ISO PMID:31932471 | treatment, ISO PMID:33360052
- Nqo1: ISO PMID:19424637
- Plcg1: treatment, ISO PMID:7812955
- Ptpn13: treatment, ISO PMID:29899829
- Map2k3: ISO PMID:24233520
- Plk4: ISO PMID:26439168
- Apaf1 (apoptotic peptidase activating factor 1): treatment, ISO PMID:22369161
- Tle5 (TLE family member 5, transcriptional modulator): ISO PMID:33754069
- Lgals3: treatment, ISO PMID:28032729
- Acer3: severity, IMP PMID:26938296
- Chek2: ISO from ClinVar PMID:10617473
- Brd4: ISO PMID:22120039
- Mir126a: ISO PMID:18663744 | disease progression, IEP PMID:28211508
- Mir21a: ISO PMID:32104069 | disease progression, ISO PMID:27798874
- Mtor: treatment, ISO PMID:33360052
- Cysltr1: IMP PMID:28410235
- Tgfb1: treatment, ISO PMID:33360052
- Acvr2a: ISO PMID:14988818
- Tnfaip3: ISO PMID:24099634; ISO PMID:27991929 | treatment, IEP PMID:27991929
- Esr2: ISO PMID:19141699
- Ccnd2: ISO PMID:15059925
- Hs3st2 (heparan sulfate (glucosamine) 3-O-sulfotransferase 2): ISO PMID:12527896
- Tgfb3: disease progression, ISO PMID:18360718
- Cpt2 (carnitine palmitoyltransferase 2): ISO from ClinVar PMID:10090476
- Mutyh: ISO from ClinVar PMID:15236166
- Actr1a: ISO PMID:26422100
- Aldh18a1: ISO from ClinVar PMID:28492532
- Eftud2: ameliorates, IMP PMID:31278373
- Pik3r5: ISO PMID:15123805
- Axin2: ISO from ClinVar PMID:15042511
- Fgfr4: treatment, ISO PMID:17599042
- Slc7a5: treatment, ISO PMID:19900191
- Chuk: ISO PMID:16774932
- Pms2: ISO from ClinVar PMID:17576681
- Crp: ISO PMID:23008118
- Casp7: disease progression, ISO PMID:23979166
- Mlh1: ISO from ClinVar PMID:08808596 | disease progression, ISO PMID:28411881
- Mir30b: disease progression, ISO PMID:28211508
- Nf1: ISO PMID:15840687
- Kdm3a: severity, ISO PMID:19858293
- Stat3: ameliorates, ISO PMID:29899555 | treatment, ISO PMID:33360052
- Slco1b2: disease progression, ISO PMID:25625007
- Mki67: treatment, ISO PMID:33360052
- Mir148a: disease progression, ISO PMID:28211508
- Lalba: onset, IEP PMID:25036966
- Wnt5a (WNT family member 5A): treatment, ISO PMID:28032729
- Htra1: disease progression, ISO PMID:32218415
- Morc2a: ISO from ClinVar PMID:25741868
- Fbn2: ISO from ClinVar PMID:28492532
- Nanog: treatment, ISO PMID:22641368
- Kdm5c: ISO PMID:33042830
- Cdkn2a: ISO from ClinVar PMID:10070944
- Pparg: ISO PMID:10394368
- Cacnb2 (calcium channel, voltage-dependent, beta 2 subunit): ISO from ClinVar
- Msh2: ISO from ClinVar PMID:12362047 | disease progression, ISO PMID:28411881; ISO PMID:29715107
- Casp3: ISO PMID:23979166 | disease progression, ISO PMID:17805550
- Csnk1e: ISO PMID:33754069
- Calr: ameliorates, IMP PMID:17187072; ISO PMID:20480531 | treatment, IMP PMID:19881547; IMP PMID:29573475; ISO PMID:19256344
- Atr: ISO from ClinVar PMID:25741868 | disease progression, ISO PMID:17879369
- Rps6kb1: treatment, ISO PMID:33360052
- Brca1: disease progression, ISO PMID:33583275 | susceptibility, ISO PMID:7907678
- Brca2: ISO from ClinVar PMID:11802209
- Reg1: ISO PMID:2332435
- Mir136: ISO PMID:28710032 | disease progression, ISO PMID:29339925
- Muc2: ISO PMID:17847023; ISO PMID:20459814
- Pold1: ISO from ClinVar PMID:28492532
- Atm: ISO from ClinVar PMID:25741868
- Col6a3: ISO PMID:32245981
- Mre11a: susceptibility, ISO PMID:26735576
- Ubr5: exacerbates, ISO PMID:29441938
- Gsk3b: treatment, ISO PMID:22561258
- Lif (leukemia inhibitory factor): ameliorates, ISO PMID:29899555
- Junb: ISO PMID:11751871
- Chaf1a: ISO PMID:24845563 | disease progression, ISO PMID:24845563
- Chka: ISO PMID:10622531
- Gpx3: disease progression, IMP PMID:23221387
- Vegfa: ISO PMID:21268133
- Ezh2: disease progression, ISO PMID:19773751
- Il7r: disease progression, ISO PMID:29755661
- Cdh1: ISO from ClinVar PMID:25741868
- Rnf43 (ring finger protein 43): disease progression, ISO PMID:26350900
- Scn11a: ISO from ClinVar PMID:28492532
- Bcl2: treatment, ISO PMID:21214291
- Mir10a: disease progression, ISO PMID:28211508
- Atg101: disease progression, ISO PMID:34315829
- Rnaset2a: IMP PMID:32197460
- Rad52: susceptibility, ISO PMID:26735576
- Apc (APC, WNT signaling pathway regulator): ISO from ClinVar PMID:10713886; ISO PMID:19694754
- Tnfrsf10b: disease progression, ISO PMID:20428773
- Mycbp2: disease progression, ISO PMID:30318507
- Akt1: ISO PMID:31932471 | severity, ISO PMID:31932471 | treatment, ISO PMID:33360052
- Nr5a2: ISO PMID:28710032
- Lrp1b: ISO PMID:28408316
- Grem1: ISO from ClinVar PMID:26845104
- Azgp1: severity, ISO PMID:25561225
- Pten: ISO from ClinVar PMID:10866302; ISO PMID:21806946; ISO from ClinVar PMID:26845104
- Socs1: ameliorates, IMP PMID:19469017
- Actn2: ISO from ClinVar PMID:24033266
- Bmpr1a: ISO from ClinVar PMID:26845104
- Mir145a: ISO PMID:32104069
- Csnk1d: ISO PMID:33754069
- Ptger3: ISO PMID:15247185
- Smad2: treatment, ISO PMID:33360052
- Mtus1: ISO PMID:19956880
- Mir200b: ISO PMID:28211508
- Palb2 (partner and localizer of BRCA2): ISO from ClinVar PMID:21409391
- Apobec1: ISO PMID:12020819
- Aurka: ISO from ClinVar PMID:25741868
- Blm: ISO from ClinVar PMID:17576681
- Cd274: treatment, IMP PMID:28424330
- Cripto (cripto, EGF-CFC family member): treatment, ISO PMID:15173016
- Gpx4: disease progression, ISO PMID:21868509
- Mcl1: ameliorates, ISO PMID:29899555
- Mmp3: treatment, ISO PMID:20043115
- Neat1: ameliorates, ISO PMID:30575330
- Gpx1: ISO PMID:21868509 | treatment, IEP PMID:28045589
- Axin1: treatment, ISO PMID:28032729
- Ccl3: ISO PMID:21268133
- Nelfcd: ISO PMID:40302325
- Smo: ISO PMID:23098507
- Arid1a: treatment, ISO PMID:26069190
- Tff3: ISO PMID:17847023
- Rho: ISO from ClinVar
- Il10: ISO PMID:27468578
- Akt3: treatment, ISO PMID:20811704
- Ptgis: exacerbates, IMP PMID:26611322
- Cyp2e1: treatment, ISO PMID:30720227
- Birc3: disease progression, ISO PMID:22751125
- Ccl2: ISO PMID:21268133
- Jak2: treatment, ISO PMID:33360052
- Srsf1: ISO PMID:17310252
- Plod3: ISO from ClinVar PMID:28492532

Shown not to apply (2):
- Il10 : no association, ISO PMID:27468578
- Msh2 : no association, ISO PMID:29715107
